Organism: Homo sapiens
Source: Probes & Drugs

Targets (12):
- MAPK8 (mitogen-activated protein kinase 8): cellular pActivity 6.8
- OPRM1 (opioid receptor mu 1): antagonist; biochemical pActivity 7.7; cellular pActivity 7.37
- NFO: biochemical pActivity 4.4
- MAPT (microtubule associated protein tau): biochemical pActivity 4.62
- MEN1 (menin 1): biochemical pActivity 5.15
- MAPK9 (mitogen-activated protein kinase 9): cellular pActivity 6.8
- OPRK1 (opioid receptor kappa 1): biochemical pActivity 7.96
- MAPK10 (mitogen-activated protein kinase 10): cellular pActivity 6.8
- NPSR1 (neuropeptide S receptor 1): biochemical pActivity 4.9
- OPRD1 (opioid receptor delta 1): antagonist; biochemical pActivity 8.2; cellular pActivity 8.18
- KMT2A (lysine methyltransferase 2A): biochemical pActivity 5.15
- KDM4E (lysine demethylase 4E): biochemical pActivity 4.6

Compound: NORBINALTORPHIMINE
